regulation of insulin secretion involved in cellular response to glucose stimulus
Macaca mulatta, Gene Ontology annotations

Any process that modulates the frequency, rate or extent of the regulated release of insulin that contributes to the response of a cell to glucose.

Identifier: GO:0061178
Synonyms: regulation of insulin secretion in response to glucose
Parent terms: is a regulation of insulin secretion; is a regulation of cellular localization
Regulates: regulates insulin secretion involved in cellular response to glucose stimulus
Child terms with annotated genes: positive regulation of insulin secretion involved in cellular response to glucose stimulus (14); negative regulation of insulin secretion involved in cellular response to glucose stimulus (2)
Aspect: biological process
Evidence codes: IEA electronic annotation

Genes annotated directly: involved in, IEA (9):
- ABCA12 (ATP binding cassette subfamily A member 12)
- ADCY5 (adenylate cyclase 5)
- BRSK2 (BR serine/threonine kinase 2)
- CDK16 (cyclin dependent kinase 16)
- NR1D1 (nuclear receptor subfamily 1 group D member 1)
- NR1H4 (nuclear receptor subfamily 1 group H member 4)
- SLC9B2 (solute carrier family 9 member B2)
- SRI (sorcin)
- STXBP4 (syntaxin binding protein 4)

Further genes annotated to more specific terms (15):
PPP3CB, RAC1, drb1, C2CD2L, TRPM5, LOC694289, RFX6, ADRA2A, KLF7, ALDOA, SLC2A2, MLXIPL, PLA2G6, GCG, CACNA2D1
